# WAY-314819

Organism: Homo sapiens
Source: Probes & Drugs

Targets (4):
- ALDH1A1 (aldehyde dehydrogenase 1 family member A1): biochemical pActivity 4.8
- KDM4E (lysine demethylase 4E): biochemical pActivity 4.5
- NPC1 (NPC intracellular cholesterol transporter 1): biochemical pActivity 5.6
- RAB9A (RAB9A, member RAS oncogene family): biochemical pActivity 5.9
